Gene set: Peptides
Species: Homo sapiens
Database: Harmonizome dataset CTD Gene-Chemical Interactions
Description: Amide derived from two or more amino carboxylic acid molecules (the same or different) by formation of a covalent bond from the carbonyl carbon of one to the nitrogen atom of another with formal loss of water. The term is usually applied to structures formed from alpha-amino acids, but it includes those derived from any amino carboxylic acid. X = OH, OR, NH2, NHR, etc. (Chemical Entities of Biological Interest Ontology, CHEBI_16670)
Link: http://ctdbase.org/detail.go?type=chem&acc=D010455
Set type: chemical
Association: gene-chemical associations by manual literature curation
Measurement: association by literature curation

Genes (10):
- BCL2 (BCL2 apoptosis regulator)
- F2RL1 (F2R like trypsin receptor 1)
- MMP3 (matrix metallopeptidase 3)
- BAX (BCL2 associated X, apoptosis regulator)
- MMP13 (matrix metallopeptidase 13)
- MMP1 (matrix metallopeptidase 1)
- IGF2 (insulin like growth factor 2)
- NOS2 (nitric oxide synthase 2)
- PTGS2 (prostaglandin-endoperoxide synthase 2)
- F2R (coagulation factor II thrombin receptor)
